Organism: Homo sapiens
Source: Gene Ontology annotations
Aspect: biological process
Evidence codes: IDA direct assay; ISS sequence or structural similarity

Genes annotated directly (2):
- EPPK1 (epiplakin 1): involved in, ISS
- MIR29B1 (microRNA 29b-1): involved in, IDA PMID:23221517

Further genes annotated to more specific terms (1):
- DUSP10 (dual specificity phosphatase 10)

GO term: regulation of epithelium regeneration
Any process that modulates the frequency, rate or extent of epithelium regeneration.
Identifier: GO:1905041
Synonyms: regulation of regeneration of epithelium
Parent terms: is a regulation of developmental growth
Regulates: regulates epithelium regeneration
Child terms with annotated genes: negative regulation of epithelium regeneration (1)
